Organism: Homo sapiens
Source: miEAA, miRBase Seed family mature

microRNAs (2):
hsa-miR-6763-5p hsa-miR-3150a-3p

microRNA set: UGGGGAG
